Disease: anemia, congenital dyserythropoietic, type IVa
Species: Homo sapiens
Database: GenCC gene-disease validity submissions
Identifier: MONDO:0013355

Genes (1):
- KLF1 (KLF transcription factor 1): moderate (autosomal dominant, Ambry Genetics); strong (autosomal dominant, Labcorp Genetics (formerly Invitae)) PMID:21055716 PMID:21778342; supportive (autosomal dominant, Orphanet); definitive (autosomal dominant, G2P) PMID:21055716; 1 more
